SC-48849 (BRE)
Homo sapiens, Harmonizome dataset NURSA Protein Complexes

Set type: protein complex
Association: protein-protein complex associations by identification of protein in complex recovered using IP-MS
Measurement: protein complex by immuno-precipitation followed by mass spectrometry

Genes (238):
TRIM28 SLTM YBX1 DES RPS3 RBM47 SH2D3C RIF1 NUP210 BLTP3A KPNB1 GAREM1 RPL7 CRY1 KCNG3 SASS6 TACC1 HSPA2 GTSE1 CDC6 POLR1A CAPRIN1 SLC3A2 HSPA6 H4C1
LMO7 UTP14C FNDC3A HSPA8 LASP1 U2AF1 PRC1 ELANE RECQL4 ANLN CRY2 ACTG2 SLX9 CCAR2 TUBA1C NSUN5 NXF1 SFPQ RPL19 SDE2 ZNF292 PRRC2C ZBTB45 CCT8 HP1BP3
ALYREF RPL29 POM121 ATP12A ZBTB9 NUP93 TEAD1 CPSF7 ZNF638 CREBBP HNRNPH1 DOCK6 TCEA1 PMVK KCNQ4 GCN1 HNRNPF SMC1A RPL18 MISP ARHGEF5 LRCH1 ADGRV1 THRAP3 UBA52
RUVBL1 TPX2 H2BC10 FBL PTGES2 LMNB2 TUBA3E DDX21 PLEKHA5 SLC7A5 WASHC5 POLDIP3 S100A9 NOP16 ACTG1 GATAD2B DECR1 MPG MAP7 LMNA KLF16 CLHC1 MICAL2 INCENP SP1
HNRNPUL2 NSUN5P2 ZNHIT6 YBX3 KLF13 SCAF11 ANKRD62 LOC643355 GTF2I NUP153 JUN LRPPRC SLC25A3 RNMT RRP12 ABHD12B SLIRP ALG2 IKBIP ZNF787 MAP7D3 NUDT21 KIFC1 DIDO1 RALGAPB
RBM27 HNRNPD NOL6 RPL13 JUND UTP14A LMNB1 RPL23A DSP TRIM63 SERPINB4 ABCC2 DDX3Y SFXN1 LGALS7B UTP6 TRAPPC5 HADHA NMNAT1 BTBD3 PHB1 HNRNPU SEC31B DOCK7 H2AC7
CHTOP TUFM HSPA1B ATF2 ZBED1 HLTF ULK4 GOLGB1 CRIP2 HSPA5 DHX36 KPNA2 GTF2IRD2B EEF1A2 RPRD2 GPR101 RXRB CLTC TRIM33 ZXDA NOP53 TEC HNRNPA1 DCAF13 SLC25A5
CCDC59 SMARCE1 CDC5L HSPA9 C1QBP ATAD2 HNRNPAB TUBB4B BUB1B H1-6 TGM3 CCDC61 TANC1 TXNRD1 CPS1 KIF20A RPN1 ELAVL1 TFAM NONO ATF7 ALPG JUNB TUBB6 NUSAP1
DDX17 TUBB LRRK1 NUMA1 ZFR SLC25A31 DDX5 SIRT7 ZC3H14 RXRA ATP5F1A SMARCA5 CKAP2 SAMD1 PRRC2A HSPD1 ZIC5 PHB2 PLEC IQGAP1 RPS4X RPS5 SPANXN4 TUBB2A KIF18B
FOSL2 EEF1A1 AHNAK2 DMAP1 RPL11 NCAPD3 ESYT1 VIM CANX CHD5 MAPKAPK2 CCDC171 KATNA1
